Organism: Homo sapiens
Source: DisGeNET, all sources
Class: Disease or Syndrome

Score 0.1 to 0.3 (2):
- CDKN2A (cyclin dependent kinase inhibitor 2A)
- H3P10 (H3 histone pseudogene 10)

Score below 0.1, mostly text-mined (92):
TP53, CCND1, CDKN1A, FGFR4, GAST, GALNS, MAGEA1, TP63, TRPA1, PAGR1, MAGED4B, MAGED4, BCL2, BSG, TSPO, SERPING1, CASP3, CASP9, CDX2, CHRM3, CRP, EPS8, ERBB2, ERCC1, ERCC5,
FGFR3, HSPD1, IFI27, IFNA1, IFNA13, IGF1, IL9, ITK, KRAS, RPSA, LRP5, EPCAM, MAGEA2, CIITA, MMP1, MPI, MUC1, NPC1, NT5E, PECAM1, PIK3CA, MAPK1, PSMD7, PSMD9, MOK,
S100A8, CXCL12, SMARCB1, SNAP25, SOD2, TFE3, TGFB1, NKX2-1, TNF, TTF1, TRPV1, XPA, CXCR4, ARHGEF2, ASIC3, PRG4, RABEPK, LANCL1, ZNRD2, DCTN6, EBNA1BP2, BRD4, SMUG1, F11R, TMED7,
GAL, ANO1, PDXP, TRPM8, NEIL1, HOPX, PTPRVP, SPESP1, NEIL2, MAGEA2B, ARMH1, TICAM2, MIR422A, MIR424, TMED7-TICAM2, H3P23, H3P28

Disease: Oropharynx (excludes nasopharynx)
UMLS: C0549523
